Disease: Paratuberculosis
Species: Homo sapiens
Database: DisGeNET, all sources
UMLS: C0030524
Class: Disease or Syndrome

Score 0.3 or more (6):
C1R, C3, F2, GSN, TF, AOC3

Score below 0.1, mostly text-mined (55):
- SLC11A1 (solute carrier family 11 member 1)
- FN1 (fibronectin 1)
- SGSM3 (small G protein signaling modulator 3)
- NOD2 (nucleotide binding oligomerization domain containing 2)
- TLR4 (toll like receptor 4)
- ANXA2 (annexin A2)
- IFNG (interferon gamma)
- IL10 (interleukin 10)
- MNAT1 (MNAT1 component of CDK activating kinase)
- NT5C3A (5'-nucleotidase, cytosolic IIIA)
- SLC30A10 (solute carrier family 30 member 10)
- SLC30A8 (solute carrier family 30 member 8)
- H3C9P (H3 clustered histone 9, pseudogene)
- ANXA1 (annexin A1)
- ARSA (arylsulfatase A)
- BGLAP (bone gamma-carboxyglutamate protein)
- CAMP (cathelicidin antimicrobial peptide)
- CAT (catalase)
- DAG1 (dystroglycan 1)
- ENPEP (glutamyl aminopeptidase)
- FCN2 (ficolin 2)
- GCHFR (GTP cyclohydrolase I feedback regulator)
- HPD (4-hydroxyphenylpyruvate dioxygenase)
- HSPD1 (heat shock protein family D (Hsp60) member 1)
- CXCL8 (C-X-C motif chemokine ligand 8)
- IL10RA (interleukin 10 receptor subunit alpha)
- IL12A (interleukin 12A)
- IL12B (interleukin 12B)
- IDO1 (indoleamine 2,3-dioxygenase 1)
- INS (insulin)
- IRF5 (interferon regulatory factor 5)
- LSAMP (limbic system associated membrane protein)
- LYZ (lysozyme)
- MBP (myelin basic protein)
- NR4A2 (nuclear receptor subfamily 4 group A member 2)
- MYD88 (MYD88 innate immune signal transduction adaptor)
- PTGS2 (prostaglandin-endoperoxide synthase 2)
- RELA (RELA proto-oncogene, NF-kB subunit)
- SLC22A4 (solute carrier family 22 member 4)
- TLR2 (toll like receptor 2)
- CCN6 (cellular communication network factor 6)
- CDK5R1 (cyclin dependent kinase 5 regulatory subunit 1)
- ST18 (ST18 C2H2C-type zinc finger transcription factor)
- PHGDH (phosphoglycerate dehydrogenase)
- LAMP3 (lysosome associated membrane protein 3)
- AGO2 (argonaute RISC catalytic component 2)
- CD274 (CD274 molecule)
- VSX1 (visual system homeobox 1)
- NTM (neurotrimin)
- IBD5 (inflammatory bowel disease 5)
- ATG16L1 (autophagy related 16 like 1)
- CDCA5 (cell division cycle associated 5)
- IRGM (immunity related GTPase M)
- MIR27A (microRNA 27a)
- UPK3B (uroplakin 3B)
